Organism: Schizosaccharomyces pombe
Source: Gene Ontology annotations
Aspect: molecular function
Evidence codes: IDA direct assay

Genes annotated directly (1):
- ark1 (aurora kinase): enables, IDA (has input hht1; part of mitotic chromosome condensation) PMID:11792803; IDA (has input hht3; part of mitotic chromosome condensation) PMID:11792803; IDA (has input hht2; part of mitotic chromosome condensation) PMID:11792803

GO term: histone H3S10 kinase activity
Catalysis of the reaction: histone H3-serine (position 10) + ATP = histone H3-phosphoserine (position 10) + ADP. This reaction is the addition of a phosphate group to the serine residue at position 10 of histone H3.
Identifier: GO:0035175
Synonyms: histone kinase activity (H3-S10 specific); histone serine kinase activity (H3-S10 specific); histone-serine kinase activity (H3-S10 specific)
Parent terms: is a protein serine/threonine kinase activity; is a histone H3 kinase activity
